Phenotype: abnormal glycosphingolipid level
Species: Mus musculus
Database: Mouse Genome Informatics, Mammalian Phenotype annotations of single-gene genotypes
Description: any anomaly in the concentrations of glycosphingolipids, a subtype of glycolipids containing the amino alcohol sphingosine, in the body
Identifier: MP:0020194
Parent terms: is a abnormal sphingolipid level
Child terms with annotated genes: abnormal acidic glycosphingolipid level (2)

Genes whose perturbation gives this phenotype (1):
- St3gal5 (ST3 beta-galactoside alpha-2,3-sialyltransferase 5): St3gal5<tm1Skoz>/St3gal5<tm1Skoz> PMID:16115873

Further genes annotated to more specific terms (2):
Slc9a6, Npc1
